# regulation of circadian sleep/wake cycle, non-REM sleep

Organism: Bos taurus
Source: Gene Ontology annotations
Aspect: biological process
Evidence codes: ISS sequence or structural similarity

Any process that modulates the frequency, rate or extent of non-rapid eye movement sleep.

Genes annotated directly (1):
- PARP1 (poly(ADP-ribose) polymerase 1): involved in, ISS

Identifier: GO:0045188
Synonyms: regulation of non-REM sleep
Parent terms: is a regulation of circadian sleep/wake cycle, sleep
Regulates: regulates circadian sleep/wake cycle, non-REM sleep
